# mismatched DNA binding

Organism: Danio rerio
Source: Gene Ontology annotations
Aspect: molecular function
Evidence codes: IBA biological aspect of ancestor; IEA electronic annotation

Binding to a double-stranded DNA region containing one or more mismatches.

Genes annotated directly (1):
- aptx (aprataxin): enables, IBA

Genes annotated directly: enables, IEA (7):
mlh1, mlh3, msh3, msh4, msh5, pms1, pms2

Identifier: GO:0030983
Synonyms: mispair binding; mispaired DNA binding
Parent terms: is a double-stranded DNA binding
Child terms with annotated genes: DNA insertion or deletion binding (1)
